PMC7614775-EMS178742-supplement-Proteomics Table 1.pdf-171-NEK7 NEK7
Homo sapiens, Enrichr library Rummagene kinases

Study: PMC7614775
Set type: gene sets mined from supplementary tables of open-access papers
Resource: https://rummagene.com/

Genes (52):
- DDX21 (DExD-box helicase 21)
- RNF2 (ring finger protein 2)
- EPRS1 (glutamyl-prolyl-tRNA synthetase 1)
- CTBP1 (C-terminal binding protein 1)
- LSS (lanosterol synthase)
- NAPG (NSF attachment protein gamma)
- FRG1 (FSHD region gene 1)
- PFKFB4 (6-phosphofructo-2-kinase/fructose-2,6-biphosphatase 4)
- L2HGDH (L-2-hydroxyglutarate dehydrogenase)
- DDB1 (damage specific DNA binding protein 1)
- PTK2B (protein tyrosine kinase 2 beta)
- BABAM2 (BRISC and BRCA1 A complex member 2)
- ESD (esterase D)
- PDS5A (PDS5 cohesin associated factor A)
- UBASH3A (ubiquitin associated and SH3 domain containing A)
- FRMD8P1 (FERM domain containing 8 pseudogene 1)
- GPD2 (glycerol-3-phosphate dehydrogenase 2)
- DMAP1 (DNA methyltransferase 1 associated protein 1)
- TAOK3 (TAO kinase 3)
- TDRD7 (tudor domain containing 7)
- OAS3 (2'-5'-oligoadenylate synthetase 3)
- BCCIP (BRCA2 and CDKN1A interacting protein)
- FLNA (filamin A)
- PIK3R6 (phosphoinositide-3-kinase regulatory subunit 6)
- VDAC3 (voltage dependent anion channel 3)
- TATDN1 (TatD DNase domain containing 1)
- DYNLL2 (dynein light chain LC8-type 2)
- BLOC1S4 (biogenesis of lysosomal organelles complex 1 subunit 4)
- NLN (neurolysin)
- HECTD3 (HECT domain E3 ubiquitin protein ligase 3)
- RNH1 (ribonuclease/angiogenin inhibitor 1)
- STRN4 (striatin 4)
- PAICS (phosphoribosylaminoimidazole carboxylase and phosphoribosylaminoimidazolesuccinocarboxamide synthase)
- PSMC5 (proteasome 26S subunit, ATPase 5)
- PFKFB3 (6-phosphofructo-2-kinase/fructose-2,6-biphosphatase 3)
- VPS39 (VPS39 subunit of HOPS complex)
- PYGB (glycogen phosphorylase B)
- SMC1A (structural maintenance of chromosomes 1A)
- AP3B1 (adaptor related protein complex 3 subunit beta 1)
- FRMD8 (FERM domain containing 8)
- AP5M1 (adaptor related protein complex 5 subunit mu 1)
- RING1 (ring finger protein 1)
- IP6K1 (inositol hexakisphosphate kinase 1)
- PTPN7 (protein tyrosine phosphatase non-receptor type 7)
- MTMR10 (myotubularin related protein 10)
- MRPS25 (mitochondrial ribosomal protein S25)
- NFKB1 (nuclear factor kappa B subunit 1)
- VCP (valosin containing protein)
- BPTF (bromodomain PHD finger transcription factor)
- CHUK (component of inhibitor of nuclear factor kappa B kinase complex)
- TCEAL1 (transcription elongation factor A like 1)
- DTX3L (deltex E3 ubiquitin ligase 3L)
